Curated gene-disease associations, DisGeNET
Organism: Homo sapiens

Combined Malonic and Methylmalonic Aciduria: ACSF3
Combined Oxidative Phosphorylation Deficiency 1: GFM1
Combined Oxidative Phosphorylation Deficiency 2: MRPS16
Combined Oxidative Phosphorylation Deficiency 3: TSFM
Combined Oxidative Phosphorylation Deficiency 4: TUFM
Combined Oxidative Phosphorylation Deficiency 5: MRPS22
Combined Saposin Deficiency: PSAP
Combined molybdoflavoprotein enzyme deficiency: MOCS1, MOCS2
Combined oxidative phosphorylation deficiency: AARS2
Compartment syndromes: HPX
Complement Component 4, Partial Deficiency Of: SERPING1
Complement Component 4a Deficiency: C4A
Complement Component 6 Deficiency: C6
Complement Component 7 Deficiency: C7
Complement Component C1s Deficiency: C1S
Complement Factor D Deficiency: CFD
Complement Factor H Deficiency: CFH
Complement Factor I (C3 inactivator) deficiency: CFI
Complement component 3 deficiency: C3
Complement component 5 deficiency: C5
Complex Glycerol Kinase Deficiency: NR0B1
Complex craniosynostosis: ERF
Complicated hereditary spastic paraplegia: ATP13A2
Compression of spinal cord: CCL2, PLAT, TNF
Conduction disorder of the heart: AKAP10
Conductive hearing loss: EYA1
Cone Dystrophy: POMZP3
Cone monochromatism: OPN1LW, OPN1MW
Cone rod dystrophy amelogenesis imperfecta: CNNM4
Cone-Rod Dystrophy 11: RAX2
Cone-Rod Dystrophy 13: RPGRIP1
Cone-Rod Dystrophy 5: PITPNM3
Cone-Rod Dystrophy 7: RIMS1
Confusion: TRPV4
Congenital Cataracts, Facial Dysmorphism, And Neuropathy: CTDP1
Congenital Cerebral Palsy: POMC
Congenital Disorder Of Glycosylation, Type IIB: MOGS
Congenital Disorder Of Glycosylation, Type IIF: SLC35A1
Congenital Disorder Of Glycosylation, Type IIH: COG8
Congenital Disorder Of Glycosylation, Type Im: DOLK
